# hematopoietic stem cell homeostasis

Organism: Drosophila melanogaster
Source: Gene Ontology annotations
Aspect: biological process
Evidence codes: IGI genetic interaction; IMP mutant phenotype

Any biological process involved in the maintenance of the steady-state number of hematopoietic stem cells within a population of cells.

Genes annotated directly (3):
- asrij (asrij): involved in, IMP PMID:22110713; IMP PMID:23972987; IGI with Arf1 PMID:24707047
- Lar (Leukocyte-antigen-related-like): involved in, IMP PMID:31784462
- Arf1 (ADP ribosylation factor 1): involved in, IMP PMID:24707047

Identifier: GO:0061484
Parent terms: is a homeostasis of number of cells
